Set: Golgi subcompartment (GO:0098791)
Species: Caenorhabditis elegans
Database: WormEnrichr library Coexpression Predicted GO Cellular Component 2018
Set type: genes predicted for the term from their co-expression with genes already linked to it

Genes (98):
- hsp-90 (Heat shock protein 90)
- pad-1 (Protein pad-1)
- sec-16A.1 (Protein transport protein sec-16A.1)
- R06F6.8 (Guanine nucleotide exchange factor subunit R06F6.8)
- dhc-1 (Dynein heavy chain, cytoplasmic)
- gmps-1 (putative GMP synthase)
- copa-1 (Coatomer subunit alpha)
- rme-8 (J domain-containing protein)
- coq-8 (Atypical kinase coq-8, mitochondrial)
- dcaf-1 (DDB1- and CUL4-associated factor homolog 1)
- copg-1 (Coatomer subunit gamma;putative coatomer subunit gamma)
- tat-5 (Phospholipid-transporting ATPase;putative phospholipid-transporting ATPase tat-5)
- unc-16 (JNK-interacting protein)
- znfx-1 (NFX1-type zinc finger-containing protein 1 homolog)
- fars-1 (phenylalanine--tRNA ligase)
- rpoa-1 (DNA-directed RNA polymerase I subunit RPA1;DNA-directed RNA polymerase subunit)
- Y54E2A.4 (Activating signal cointegrator 1 complex subunit 3;SEC63 domain-containing protein)
- copd-1 (putative coatomer subunit delta)
- acl-11 (Phospholipid/glycerol acyltransferase domain-containing protein)
- hpo-11 (Protein kinase domain-containing protein)
- Y45F10D.7 (Small-subunit processome Utp21 domain-containing protein)
- sec-23 (Protein transport protein SEC23)
- pph-5 (Serine/threonine specific protein phosphatases domain-containing protein;Serine/threonine-protein phosphatase 5)
- srf-3 (UDP-galactose/UDP-N-acetylglucosamine transporter srf-3)
- tftc-1 (GTF3C1 extended winged-helix domain-containing protein)
- F44E7.4 (Insulin-degrading enzyme)
- mars-1 (Methionine--tRNA ligase, cytoplasmic;tRNA-binding domain-containing protein)
- zyg-9 (Zygote defective protein 9)
- hpo-29 (N-alpha-acetyltransferase 16, NatA auxiliary subunit)
- depd-5 (DEP domain-containing protein)
- rpm-1 (E3 ubiquitin-protein ligase rpm-1)
- rpoa-2 (DNA-directed RNA polymerase I subunit RPA2 homolog)
- marc-6 (RING-type E3 ubiquitin transferase)
- xpo-3 (Exportin-T)
- rabx-5 (Rab5 GDP/GTP exchange factor)
- pmr-1 (Calcium-transporting ATPase)
- agef-1 (SEC7 domain-containing protein)
- vab-1 (Ephrin receptor 1)
- uso-1 (Uso1_p115_head domain-containing protein)
- hmgr-1 (3-hydroxy-3-methylglutaryl coenzyme A reductase)
- vars-1 (valine--tRNA ligase)
- K04C2.2 (DNA polymerase V)
- unc-63 (Acetylcholine receptor subunit alpha-type unc-63)
- F30F8.9 (Letm1 RBD domain-containing protein)
- tpst-1 (Protein-tyrosine sulfotransferase A)
- daf-8 (Smad protein daf-8)
- nsf-1 (Vesicle-fusing ATPase)
- glo-4 (X-linked retinitis pigmentosa GTPase regulator homolog)
- eel-1 (HECT-type E3 ubiquitin transferase)
- larp-1 (La-related protein 1)
- arp-1 (Actin)
- copb-2 (putative coatomer subunit beta')
- plx-1 (Sema domain-containing protein)
- unc-116 (Kinesin heavy chain)
- mig-23 (Nucleoside-diphosphatase mig-23)
- trpp-8 (Trafficking protein particle complex subunit 8)
- mrps-15 (Small ribosomal subunit protein uS15m)
- ego-2 (BRO1 domain-containing protein)
- clh-5 (Chloride channel protein)
- cul-3 (Cullin family profile domain-containing protein;Cullin neddylation domain-containing protein;Cullin-3)
- F46F11.1 (Inositol hexakisphosphate and diphosphoinositol-pentakisphosphate kinase)
- rde-1 (Piwi domain-containing protein)
- phka-1 (Phosphorylase b kinase regulatory subunit;putative phosphorylase b kinase regulatory subunit alpha)
- rrf-3 (RNA-directed RNA polymerase)
- epg-3 (Ectopic P granules protein 3;Transmembrane protein 49)
- alkb-8 (Fe2OG dioxygenase domain-containing protein)
- ccct-1 (Coiled-coil and C2 domain-containing protein 1-like)
- fln-1 (Calponin-homology (CH) domain-containing protein;FiLamiN (actin binding protein) homolog)
- gop-1 (Protein CLEC16A homolog)
- rha-2 (Putative ATP-dependent RNA helicase rha-2)
- let-711 (CCR4-NOT transcription complex subunit let-711)
- mrpl-45 (Large ribosomal subunit protein mL45)
- unc-32 (V-type proton ATPase 116 kDa subunit a 1)
- pst-1 (Adenosine 3'-phospho 5'-phosphosulfate transporter 1)
- ubr-4 (UBR-type domain-containing protein)
- sel-2 (Putative neurobeachin homolog)
- ppk-3 (1-phosphatidylinositol-3-phosphate 5-kinase)
- ddl-3 (TPR_REGION domain-containing protein)
- F46B6.6 (Tr-type G domain-containing protein)
- copb-1 (Coatomer subunit beta)
- golg-5 (Golgin-84)
- fbxl-3 (Putative RNA-binding protein EEED8.10)
- dapk-1 (Death-associated protein kinase dapk-1;non-specific serine/threonine protein kinase)
- phkb-1 (Phosphorylase b kinase regulatory subunit)
- zyg-8 (Serine/threonine-protein kinase zyg-8)
- gcy-12 (Receptor-type guanylate cyclase gcy-12)
- psme-4 (Proteasome activator complex subunit 4)
- xpd-1 (General transcription and DNA repair factor IIH helicase subunit XPD)
- smg-1 (Serine/threonine-protein kinase smg-1)
- fce-1 (CAAX prenyl protease 1 homolog)
- Y54E10A.11 (E3 ubiquitin-protein ligase listerin)
- chc-1 (putative clathrin heavy chain 1)
- sec-31 (WD_REPEATS_REGION domain-containing protein)
- catp-6 (Cation-transporting ATPase 13A3;Cation-transporting P-type ATPase N-terminal domain-containing protein;putative cation-transporting ATPase catp-6)
- gcn-1 (TOG domain-containing protein)
- vps-35 (Vacuolar protein sorting-associated protein 35)
- trr-1 (Transcription-associated protein 1)
- atl-1 (Serine/threonine-protein kinase ATR;non-specific serine/threonine protein kinase)
